dexmedetomidine
Homo sapiens, Probes & Drugs

Targets (15):
- ADRA2C (adrenoceptor alpha 2C): agonist; biochemical pActivity 9.25; cellular pActivity 8.27
- SLC6A2 (solute carrier family 6 member 2): biochemical pActivity 5.49
- ADRA1A (adrenoceptor alpha 1A): biochemical pActivity 6.0; cellular pActivity 7.88
- CYP2C9 (cytochrome P450 family 2 subfamily C member 9): biochemical pActivity 6.7
- TP53 (tumor protein p53): biochemical pActivity 4.6
- CYP1A2 (cytochrome P450 family 1 subfamily A member 2): biochemical pActivity 6.8
- ADRA2B (adrenoceptor alpha 2B): agonist; biochemical pActivity 10.82; drug target
- TSHR (thyroid stimulating hormone receptor): biochemical pActivity 4.5
- ADRA1B (adrenoceptor alpha 1B): biochemical pActivity 8.3
- CYP3A4 (cytochrome P450 family 3 subfamily A member 4): biochemical pActivity 6.8
- ADRA2A (adrenoceptor alpha 2A): agonist, partial agonist; biochemical pActivity 8.9; cellular pActivity 8.75
- CYP2C19 (cytochrome P450 family 2 subfamily C member 19): biochemical pActivity 5.3
- HTR7 (5-hydroxytryptamine receptor 7): biochemical pActivity 6.04
- ADRA1D (adrenoceptor alpha 1D): biochemical pActivity 8.3
- CYP2D6 (cytochrome P450 family 2 subfamily D member 6 (gene/pseudogene)): biochemical pActivity 4.9
